Set: cell projection part
Species: Homo sapiens
Database: Harmonizome dataset COMPARTMENTS Curated Protein Localization Evidence Scores
Description: Any constituent part of a cell projection, a prolongation or process extending from a cell, e.g. a flagellum or axon. (Gene Ontology, GO_0044463)
Set type: cellular component
Association: protein-cellular component associations by integrating evidence from manual literature curation
Measurement: association by literature curation

Genes (714):
PKD2, CACNA1C, PALM, NME1, NOX1, TIAM2, TPGS1, SLC7A9, TMEM67, TBC1D10C, UMOD, SLC32A1, CFAP20, SYNE1, SLC39A6, CEP19, APC, APP, CC2D2A, OFD1, SNAP25, MACF1, RPGRIP1L, DNALI1, SYNE2,
NF2, KPTN, ARL2BP, SLC26A6, SOD1, TEKT2, TEKT1, SCIMP, SPOCK1, PCM1, DNM2, TTC21B, IFT140, MAPT, SYNPO, ALMS1, B9D1, DPEP1, PARD3, DIAPH1, APBB1, HOMER2, PPP1R9B, ODF2, CABP4,
LRRTM1, ADGRE2, PTPN23, RAB28, MKS1, NEFL, NEFH, OTX2, AQP1, CLASP2, NCS1, CEP41, DNAH2, ARHGEF2, SNTG1, DNAH11, SH3YL1, INPP5K, RIGI, FRMPD4, DNAH1, DNAH7, DNAH5, DNAH8, DNAH9,
RP2, CIB1, DTNBP1, DNAH3, IFT122, GAP43, UNC119B, FERMT1, CUBN, RAB25, SIGMAR1, BMX, CCSAP, SLC3A1, CABP1, MACIR, SPTBN5, B4GALT1, INPP5E, ATP1A3, RAC3, RAC1, TTC8, ZFYVE27, RHO,
WWC1, RPGR, KANK1, CCDC39, TTLL6, PRKACA, RPS3, ARF6, NPHP4, KCND2, NPHP1, MYO6, BBS7, S100P, BBS2, BBS1, C2CD5, PKHD1, BBS9, BASP1, PDE9A, ACTN2, TBC1D30, B9D2, PAK1,
WDR19, USP9X, SNCA, POC1B, POC1A, AIF1, VASP, FAM161A, PLEKHA1, FAP, ODAD2, RAB35, TMEM237, NLGN4X, ANKS1B, IFT43, SCNN1A, ARL6, AHI1, DLGAP2, PIP5K1C, PIP5K1A, KIAA0586, PLEK2, SEPTIN12,
MYO5A, MPDZ, CEP162, ITGAV, ITGA3, SRGAP3, PDE4A, DNAH17, ANTXR1, DNAI1, ITGB3, ITGB1, STMN2, EPHA2, SPATA13, WDR35, PPP1CA, DNAAF1, IFIT5, TBC1D7, RTTN, DNAI2, SRGAP2, DPP4, GPM6A,
CPLANE2, ERC2, ATG16L1, RAB3IP, OPN1LW, IQGAP1, DPYSL3, SYNDIG1, MAGI2, MYO10, UTRN, ZPR1, NRSN1, RSPH4A, TOPORS, CNIH3, CNIH2, NEFM, SEMA4C, TTLL8, CACNG8, IFT57, GNB1, FKBP4, COA8,
OPN1SW, GRM7, NEURL1, DHRS3, ATG7, ABCA4, GABARAP, DSCAM, TENM2, SPAG6, ANG, CDK5R1, PIK3R4, ATG5, SGCE, PROM1, STRN, DZIP1, THY1, GNAT2, SPAG16, SLC26A3, MAP1LC3B, NCMAP, CROCC,
EPS8L2, EPS8L1, PGAM4, PDLIM5, DYNC2I2, CEP290, APC2, CNTNAP2, AKT2, AMBRA1, BBS4, PTPRO, RP1L1, GUCA1A, ODAD1, GUCA1C, GUCA1B, DNM3, PDE6G, SLC22A12, PDE6A, PDE6B, FRMD7, PLEK, SEPTIN2,
SEPTIN7, AAK1, NETO1, PIK3C3, ATG14, ARF4, EPS8, INA, GUCY2F, GUCY2D, SLC26A4, WDPCP, GNAT1, MYOC, TOR1A, TPM1, TMEM216, DZIP1L, CABYR, DAB2IP, PACSIN1, CA4, SLC9A3, CATSPERD, CACNG5,
ALS2, PEX19, TMEM231, OPN1MW2, TMEM17, CDK5, GNGT1, CEP20, NSMF, GRIA1, SIRT2, PODXL, ROBO2, PDZK1, ATP6V0A4, IGHMBP2, IFT88, TCTN1, FGF13, TCTN2, GRK1, SLC17A3, DMTN, EFHC1, CRHBP,
LAMP5, GPER1, ARFGEF2, RGS14, TTBK2, ERMN, NHERF1, SIPA1L1, VIL1, SRCIN1, DMD, DRC1, ADGRL1, GRIN1, NAPEPLD, CIMAP3, BBOF1, DOCK7, SLC22A5, SLC34A2, DLG4, RAB5A, OPN1MW, CPEB4, NR1D1,
GRIK3, ARPC4, CHRNA3, CXADR, LRRK2, SLC34A1, SHISA9, MME, TWF2, APBB2, ARL13B, ITLN1, EVC, SPEF1, IFT46, STX3, VAMP2, SPTBN1, IFT70A, RUFY3, FZD9, FZD2, FZD1, FZD3, CRIPT,
MACO1, IFT70B, FZD7, DVL1, SPTBN4, BIN1, CNTNAP1, UNC13B, TIRAP, IFT74, IFT20, IFT27, DNAAF19, DIXDC1, LRP4, COBL, SCN2A, KCNN2, UHMK1, NLGN1, BBS5, IFT172, GNA13, GNA12, DYNC2LI1,
TRPV4, KCNAB2, CAD, MTMR2, LDLRAP1, CTNNB1, PTK2B, RAB3A, SCN1B, NRCAM, VTI1A, CNTN2, EPB41L3, SHANK3, SHANK2, GRM5, SHANK1, CDKL5, ABCA7, KCNQ3, SCN8A, GABRG2, PRKAR2B, IFT52, TBC1D24,
PSEN2, PSEN1, FZD6, GRID2, RASGRF1, ANK3, NFASC, IFT54, KCNQ2, GRM1, IFT38, GIPC1, AXIN2, NRXN1, AXIN1, KCNA1, IFT81, KCNA2, CASK, GHRH, USH2A, IFT80, RSPH9, TH, LYN,
EPHA4, KCNC4, MAG, CALM1, GOT1, PLD2, RPGRIP1, KLC3, LPAR1, DAG1, KLC2, SLC18A2, GAPDHS, LRRC4, NRP1, TNFRSF1B, CLDN5, CALM3, ITGA2, CETN3, TMOD2, AKAP9, AKAP3, AKAP4, NTRK2,
CHRNA7, FOLR1, SNCG, LDHA, SLC6A18, SLC6A19, PRPH, FBXO45, CETN2, MAP2, STIM1, NECTIN1, IFT22, SYNGAP1, DCTN2, FGR, PTEN, CALM2, CLTB, SPEF2, PTCH1, TANC1, LRP2, PTH1R, LRP8,
UCN, PPP1CC, SLC12A5, CNGA3, KIFAP3, CCK, PLCB4, LAMA2, NDEL1, KLHL17, SLC9A6, LMTK1, ADAM10, BOC, SSNA1, PACRG, KCTD10, NPFF, CNGA1, PPP1CB, PTCHD3, ACTN1, ITPR1, TACR3, EZR,
C2CD3, GLIPR1L1, ADCY10, ASIC2, PTPRN2, ATP7A, GABARAPL1, HSP90AB1, CDC37, MOB2, MYH14, HCN4, MIB1, SLC1A2, RGS7, SOS1, SYP, CATSPERG, ADRA2C, CATSPER4, ARHGAP4, CALCA, FYN, SCN1A, CTSH,
GLUL, FMR1, PRSS12, PCNT, EPB41L5, MYH10, KIF5B, L1CAM, PFN2, ILK, IFNGR1, PHLPP2, PRKCZ, CNGB1, FKBP15, LZTS1, IFT56, DCC, ADD1, DLG3, TULP3, AK1, ATP1A2, DPYSL2, AK2,
SLC27A4, DYNLT4, TUBG1, MAP2K4, MAP2K1, DISC1, JPH4, CYBRD1, RAB8A, RAB8B, TIMP2, ADCYAP1, CDH8, MYL7, AMFR, TSHZ3, ATP8B1, CBY1, CHRFAM7A, PLA2G4F, CRP, CRH, KCNC3, KCNIP3, SMO,
DYNC2H1, CANX, MYO1D, NMU, GRIN2C, DBNL, CTNND1, OXT, TPX2, TWF1, HTR2A, DLG2, INPP5J, EPS15, MAPK8IP3, KIF17, MAPK8IP1, KIRREL1, SNX18, SLC8A3, TRPM6, DLG1, RP1, ATP6V0D1, GRIK5,
GRIK4, TSC1, CAMK2N1, GRIK2, DNAH6, ARRB1, ARRB2, ITPKA, KCNJ11, ACTB, PAFAH1B1, SHTN1, ROM1, EXOC7, EXOC4, ANK1, TSPEAR, FLACC1, CHRM3, CHRM1, NPC1L1, OPHN1, TSC2, RHOA, GSK3B,
GRM4, FSTL3, GRM3, MYO9B, AKT1, ODF1, CIMAP1A, DRD2, DRD5, KATNB1, TXNDC2, DRD4, ADA, PPP1R9A, ODF4, KIF3B, MBP, KCNB1, PGK2, PFKM, KIF3A, TNK2, HOMER1, HOMER3, SEZ6,
SLC46A1, P2RX6, MAPRE1, SEPTIN5, SEPTIN4, P2RX4, SEPTIN6, P2RX2, P2RX3, SLC5A6, SLC5A1, MYO3A, DAB1, ROBO1, NEDD1, MAPK1, CLTRN, CDH1, SHARPIN, NETO2, SNCB, EEA1, TTYH1, MYD88, FBXO2,
YWHAZ, MYO3B, RGS11, RGS10, SSTR3, ORAI2, MNS1, TRPV2, KCNK1, AURKA, GNAT3, PCDH9, ATF4, PALMD, BSN, KATNA1, IRS1, UCN3, PREX1, NME7, CDHR1, CAMK2D, GSTM3, IFT25, OPRD1,
FSCB, SLC6A14, CXCR4, KNCN, MTTP, ITGA8, DICER1, MAP3K12, FLNA, AP3D1, PQBP1, KCNJ2, ADORA1, SCARB1
